Organism: Homo sapiens
Source: Enrichr library Panther 2016
Set type: genes taking part in a curated pathway
Resource: http://www.pantherdb.org/pathway/

Genes (75):
ADCY1, ADCY10, ADCY2, ADCY3, ADCY4, ADCY5, ADCY6, ADCY7, ADCY8, ADCY9, AKT1, AKT2, AKT3, ECE1, ECE2, ECEL1, EDN1, EDN2, EDN3, EDNRA, EDNRB, FURIN, GNA11, GNA14, GNAQ,
GNAS, GUCY1A1, GUCY1A2, GUCY1B1, ITPR1, ITPR2, ITPR3, MAP2K1, MAP2K2, MAPK1, MAPK3, NOS3, PIK3C2A, PIK3C2B, PIK3C3, PIK3CA, PIK3CB, PIK3CD, PIK3CG, PIK3R1, PIK3R2, PIK3R3, PIK3R5, PLA2G4A, PLCB1,
PLCB2, PLCB3, PLCB4, PRKACA, PRKACB, PRKACG, PRKAR1A, PRKAR1B, PRKAR2A, PRKAR2B, PRKCA, PRKCB, PRKCD, PRKCE, PRKCG, PRKCH, PRKCI, PRKCQ, PRKCZ, PRKG1, PRKG2, PTGS2, RAF1, SEC11A, SEC11C

Gene set: Endothelin signaling pathway Homo sapiens P00019
